# vagus nerve development

Organism: Danio rerio
Source: Gene Ontology annotations
Aspect: biological process
Evidence codes: IMP mutant phenotype

The process whose specific outcome is the progression of the vagus nerve over time, from its formation to the mature structure. This nerve is primarily sensory but also has visceromotor components. It originates in the brain stem and controls many autonomic functions of the heart, lungs, stomach, pharynx, larynx, trachea, esophagus and other gastrointestinal tract components. It controls some motor functions such as speech. The sensory branches mediate sensation from the pharynx, larynx, thorax and abdomen; it also innervates taste buds in the epiglottis.

Genes annotated directly (2):
- gmds (GDP-mannose 4,6-dehydratase): acts upstream of or within, IMP PMID:19369395
- gli1 (GLI family zinc finger 1): acts upstream of or within, IMP PMID:10331983

Further genes annotated to more specific terms (1):
- cad (carbamoyl-phosphate synthetase 2, aspartate transcarbamylase, and dihydroorotase)

Identifier: GO:0021564
Synonyms: cranial nerve X development
Parent terms: is a cranial nerve development; part of preganglionic parasympathetic fiber development
Child terms with annotated genes: vagus nerve morphogenesis (1)
